# LATS2 (large tumor suppressor kinase 2)

Organism: Homo sapiens
Source: KEA3, mentha library
Content: binding partners from mentha

Interacting proteins (162):
TP53BP2, SIAH1, DCAF1, GRAP2, STK4, MOB1B, RADIL, SORBS1, CHEK2, TRIM37, WWC2, CUL7, TNRC6B, WWC3, MOB3A, IKBKB, PCM1, CPVL, RASAL2, SIPA1L3, LETM1, MOB1A, CNTROB, AMOTL1, PTPN13,
CDK2, ANAPC1, OFD1, SKP1, KIAA1549, SNAI1, SSX2IP, ELAVL1, AFDN, RCN2, LNX2, CEP128, CEP85, CHEK1, CEP295, MPDZ, PPFIA1, NEDD4, BAG5, CDKN1A, CEP89, PLOD1, CCDC77, ALDH18A1, ZYX,
SKI, ERC1, CSPP1, NOTCH2, STK3, PPP1R13B, PLEKHA5, LATS2, TJP2, PLEKHA1, SKP2, MIA3, NCKAP5L, PPP2R1A, MDM2, STXBP4, ECPAS, BAG2, AMER1, NF2, RASSF1, NOTCH1, PPFIBP1, PTPN14, WWC1,
TANC2, AR, JCAD, CEP131, PARD3, CPAP, CCP110, CCDC85C, LIN7C, PLEKHG1, WWTR1, CGN, TAFAZZIN, ENTR1, CYLD, CEP72, FBXL16, MPHOSPH9, WTIP, TUBB2A, PALS1, KIAA1671, AMOTL2, PAK4, DYRK1A,
PPP2R2A, TUBB6, ANAPC5, PKP4, YWHAG, MOB4, PDZD11, CCDC88C, PNMA2, GRIP1, MIPOL1, UTRN, LIMD1, IFFO1, ALMS1, NUP160, SIPA1L1, DNAJA3, AURKA, TBK1, LMNA, HSP90AB1, TCHP, SPICE1, NINL,
SIPA1L2, USP54, AJUBA, HRAS, USP9X, TRIM27, NIN, LATS1, AMOT, ABL1, H2BC21, TBKBP1, KIF23, LZTS2, MOB3C, FHL3, GIGYF1, SAV1, NME7, RBM15, YWHAH, DCAF7, LONP1, APC, CTNNB1,
CEP192, TJP1, MOB3B, SEC16A, PLEKHA7, SIAH2, MAGI1, AURKB, FUBP3, EIF4ENIF1, PHLDB2, YAP1
